Organism: Rattus norvegicus
Source: Gene Ontology annotations
Aspect: biological process
Evidence codes: IEA electronic annotation; ISO sequence orthology

Genes annotated directly (3):
- Fyn (FYN proto-oncogene, Src family tyrosine kinase): involved in, IEA; ISO
- Kcnn4 (potassium calcium-activated channel subfamily N member 4): involved in, ISO
- Prnp (prion protein): involved in, IEA; ISO

Further genes annotated to more specific terms (11):
- Adrb1 (adrenoceptor beta 1)
- Adrb2 (adrenoceptor beta 2)
- Agtr1a (angiotensin II receptor, type 1a)
- Cav1 (caveolin 1)
- Grm6 (glutamate metabotropic receptor 6)
- Mir200c (microRNA 200c)
- Mir208a (microRNA 208a)
- Mir208b (microRNA 208b)
- Ms4a1 (membrane spanning 4-domains A1)
- P2rx1 (purinergic receptor P2X 1)
- P2rx5 (purinergic receptor P2X 5)

GO term: regulation of calcium ion import across plasma membrane
Any process that modulates the frequency, rate or extent of calcium ion import across plasma membrane.
Identifier: GO:1905664
Parent terms: is a regulation of calcium ion import; is a regulation of calcium ion transmembrane transport
Regulates: regulates calcium ion import across plasma membrane
Child terms with annotated genes: positive regulation of calcium ion import across plasma membrane (7); negative regulation of calcium ion import across plasma membrane (4)
